iModulon: KdpE iModulon
Species: Escherichia coli K-12 MG1655
Database: iModulonDB, dataset precise815
Regulator: KdpE
Category: Metal Homeostasis
Overlap with the known regulon: precision 60%, recall 100%
Method: independent component analysis of an RNA expression compendium
Expression variance explained: 0.09%

Member genes:
- kdpE (b0694): DNA-binding transcriptional activator KdpE [Transcription]
- kdpD (b0695): sensory histidine kinase KdpD [Signal transduction mechanisms]
- kdpC (b0696): K(+) transporting P-type ATPase subunit KdpC [Inorganic ion transport and metabolism]
- kdpB (b0697): K(+) transporting P-type ATPase subunit KdpB [Inorganic ion transport and metabolism]
- kdpA (b0698): K(+) transporting P-type ATPase subunit KdpA [Inorganic ion transport and metabolism]
